EPHA3 (EPH receptor A3)
Homo sapiens, KEA3, PhosphoNetworks.rawKSI library

Content: substrates found on protein microarrays (PhosphoNetworks)

Substrates (82):
GPBP1L1, KHDC4, IRF3, ZAP70, SFMBT1, SRSF6, NOC2L, ATF6, EXOSC7, CSRP3, MAP3K8, CSDE1, RUNX1T1, PIH1D1, ZNF223, PPP5C, HHAT, ZNF428, IL17B, MYRF, NEUROD1, TRIP10, ETS1, RSBN1, ETF1,
RFX4, LRRFIP1, XPA, USE1, ZNF830, GPBP1, SRXN1, ANKS1A, XRCC4, BCL3, MDM4, BAHD1, HLCS, PQBP1, ODC1, BFAR, ASAP2, ACTL6B, PDCD5, ZNF765, DGCR8, EIF4B, LZTS1, ZYX, RBPMS,
WDR45B, SRA1, SRSF10, POP7, TCEAL6, LZTFL1, GCNA, PMS2P5, UBXN1, ZHX1, MID2, DDX42, RBM17, HCLS1, SRSF1, MXI1, PRKAR1A, CRIP2, DMBX1, CEP250, PPIE, NCBP2, ECSIT, TRIM36, TBX20,
NELFA, CHGB, RPS20, POU2F3, MYF6, ZCCHC8, LIG1
